gonadotropin-releasing hormone receptor binding
Gallus gallus, Gene Ontology annotations

Binding to a receptor for gonadotropin-releasing hormone (GnRH), a peptide hormone that is synthesized and released by the hypothalamus and is responsible for the release of follicle-stimulating hormone (FSH) and luteinizing hormone (LH) from the anterior pituitary.

Identifier: GO:0031530
Synonyms: GnRH receptor binding; gonadotrophin-releasing hormone receptor binding
Parent terms: is a peptide hormone receptor binding
Aspect: molecular function
Evidence codes: IBA biological aspect of ancestor; IDA direct assay

Genes annotated directly (1):
- GNRH1 (gonadotropin releasing hormone 1): enables, IDA PMID:11112780; IBA
